ACG codon-amino acid adaptor activity
Nakaseomyces glabratus CBS 138, Gene Ontology annotations

A triplet codon-amino acid adaptor activity that recognizes an ACG codon.

Identifier: GO:0033440
Parent terms: is a triplet codon-amino acid adaptor activity
Aspect: molecular function
Evidence codes: ISM sequence model

Genes annotated directly (1):
- tT(CGU)1 (tRNA-Thr): enables, ISM PMID:9023104
